GO term: protein peptidyl-prolyl isomerization
Species: Bos taurus
Database: Gene Ontology annotations
Description: The modification of a protein by cis-trans isomerization of a proline residue.
Identifier: GO:0000413
Synonyms: protein proline isomerization
Parent terms: is a peptidyl-proline modification
Aspect: biological process
Evidence codes: ISA sequence alignment; ISS sequence or structural similarity

Genes annotated directly (5):
- FKBP1A (FKBP prolyl isomerase 1A): involved in, ISA PMID:11341768
- FKBP1B (FKBP prolyl isomerase 1B): involved in, ISA PMID:12508222
- PIN1 (peptidylprolyl cis/trans isomerase, NIMA-interacting 1): involved in, ISS
- PPIA (peptidylprolyl isomerase A): involved in, ISS
- PPIL1 (peptidylprolyl isomerase like 1): involved in, ISS
